Organism: Homo sapiens
Source: DGIdb

Targets (5):
- CNR2 (cannabinoid receptor 2): TTD
- CYP2C19 (cytochrome P450 family 2 subfamily C member 19): DTC
- CYP1A2 (cytochrome P450 family 1 subfamily A member 2): DTC
- TSHR (thyroid stimulating hormone receptor): DTC
- GPR55 (G protein-coupled receptor 55): agonist; GuideToPharmacology

Compound: JWH015
